Cytochrome c oxidase (EC 1.9.3.1), mitochondrial
Homo sapiens, Harmonizome dataset CORUM Protein Complexes

Link: http://mips.helmholtz-muenchen.de/genre/proj/corum/complexdetails.html?id=538
Set type: protein complex
Association: protein-protein complex associations from curated complexes
Measurement: association by literature curation

Genes (9):
COX6A1, MT-CO2, COX4I1, PTGS1, COX8A, COX5A, COX7A2, COX7B, COX6B1
